PLEKHG5 (Homo sapiens): relations recorded in curated interaction databases

PLEKHG5 interacts with AHCYL1 (IntAct/BioGRID) [PMID 32296183]; APEX1 (BioGRID) [PMID 28986522]; BTRC (IntAct/BioGRID) [PMID 28514442, 33961781]; FBXW11 (IntAct/BioGRID) [PMID 28514442, 33961781]; GNB4 (IntAct/BioGRID) [PMID 28514442]; GNG2 (BioGRID) [PMID 33961781]; LNX1 (BioGRID) [PMID 22087225]; LNX2 (BioGRID) [PMID 22087225]; MPDZ (BioGRID) [PMID 33961781]; PALS1 (IntAct) [PMID 28514442]; PATJ (IntAct) [PMID 28514442]; PDP1 (IntAct/BioGRID) [PMID 28514442, 33961781]; RHOA (BioGRID) [PMID 20811643]; RHOH (IntAct) [PMID 32296183]; RND1 (BioGRID) [PMID 20811643, 22807448]; RND2 (BioGRID) [PMID 22807448]; RND3 (IntAct/BioGRID) [PMID 20811643, 22807448, 32296183, 33961781]; TOMM40 (BioGRID) [PMID 31536960]; TOP3B (BioGRID) [PMID 35748872]; USP7 (IntAct/BioGRID) [PMID 28514442]; VDAC2 (BioGRID) [PMID 31536960]; VDAC3 (BioGRID) [PMID 31536960]; YWHAB (IntAct/BioGRID) [PMID 28514442, 33961781]; YWHAE (IntAct/BioGRID) [PMID 28514442, 33961781]; YWHAG (IntAct/BioGRID) [PMID 28514442, 33961781].
PLEKHG5 interacts with YWHAH (IntAct/BioGRID) [PMID 28514442, 33961781]; YWHAQ (IntAct/BioGRID) [PMID 28514442, 33961781]; YWHAZ (IntAct/BioGRID) [PMID 28514442, 33961781].